Lung v1-L2-Capillary Aerocyte
Homo sapiens, Enrichr library Azimuth 2023

Set type: marker genes of a cell type
Resource: https://azimuth.hubmapconsortium.org/

Genes (9):
- SOSTDC1 (sclerostin domain containing 1)
- EMCN (endomucin)
- PRX (periaxin)
- STXBP6 (syntaxin binding protein 6)
- EDNRB (endothelin receptor type B)
- ESAM (endothelial cell adhesion molecule)
- CYP3A5 (cytochrome P450 family 3 subfamily A member 5)
- TBX2 (T-box transcription factor 2)
- APP (amyloid beta precursor protein)
